cellular anatomical entity morphogenesis
Rattus norvegicus, Gene Ontology annotations

The process in which a cellular entity is generated and organized. A cellular entity has granularity above the level of a protein complex but below that of an anatomical system.

Identifier: GO:0032989
Synonyms: cellular component morphogenesis; cellular structure morphogenesis
Parent terms: is a cellular component organization
Child terms with annotated genes: cellular component assembly involved in morphogenesis (144)
Aspect: biological process
Evidence codes: ISO sequence orthology

Genes annotated directly (1):
- Nectin2 (nectin cell adhesion molecule 2): acts upstream of or within, ISO

Further genes annotated to more specific terms (143):
Prkar1a, Ncmap, Ldb3, Tnnt2, Fhod3, Csrp2, RGD1565323, Pmp22, Dicer1, Tenm4, Tmod1, Actg1l1, Pdgfrb, Ttn, Fam209a, Adprhl1, Tmprss12, Slc71a1, Izumo3, Actg1, Ccdc136, Tpm1, Prox1, Tlr2, Pals1,
Tnnt3, Pgm5, Csrp3, Lmod2, Chn2, Ihh, Txndc8, Myom3, Actl7a, Myh6, Mios, Actl9b, Six4, Cep70, Ccdc38, Prx, Wdr1, Zpbp, Kiaa0319l, Tppp, Pafah1b1, Plec, Fig4, Rfx2, Flii,
Sppl2c, Pllp, Garin3, Actc1, Cntn1, Mycbpap, Ank2, Poc1b, Bmp10, Cflar, Cntnap1, Flnc, Itgb1, Sec23ip, Nrap, Mybpc1, Myom1, Ugt8, Spaca1, Mbp, Dcaf17, Cfl2, Lmod3, Tmod4, Pdcl2,
Acta1, Myh10, Klhl41, Epb41l3, Pla2g3, Ercc2, Srf, Krt8, Myoz2, Pln, Casq2, Garin1a, Spink2, Cd9, Mag, Mybph, Acrbp, Synpo2l, Pikfyve, Tbpl1, Ccdc42, Mobp, Myl2, Mybpc2, Casq1,
Fsip1, Tcap, Slc9a8, Gnpat, Nkx2-5, Nebl, Vps13b, Agfg1, Tnnt1, Cep78, Mybpc3, Cylc1, Mylk3, Mylk4, Mypn, Ckap5, Pdgfra, Xirp1, Zpbp2, Fabp9, Pfn4, Garin1b, Nfasc, Sox30, Actn2,
Myl9, Lmod1, Tbc1d20, Csrp1, Myoz1, Cfap65, Myom2, Actl9, Abca2, Krt19, Capn3, Neurl2, Tmod2, Tmf1, Gpc1, Itgb4, Mtmr2, Cylc2
